2-oxo-4-hydroxy-4-carboxy-5-ureidoimidazoline decarboxylase activity
Xenopus laevis, Gene Ontology annotations

Catalysis of the reaction: 5-hydroxy-2-oxo-4-ureido-2,5-dihydro-1H imidazole-5-carboxylate + H+ = S-allantoin + CO2.

Identifier: GO:0051997
Synonyms: 4-(carbamoylamino)-5-hydroxy-2-oxo-2,5-dihydro-1H-imidazole-5-carboxylate decarboxylase activity; OHCU decarboxylase activity
Parent terms: is a carboxy-lyase activity
Aspect: molecular function
Evidence codes: IEA electronic annotation

Genes annotated directly (1):
- urad.L (ureidoimidazoline (2-oxo-4-hydroxy-4-carboxy-5-) decarboxylase L homeolog): enables, IEA
